# negative regulation of endothelial cell proliferation (GO:0001937)

Organism: Mus musculus
Source: miEAA, GO Annotations indirect mature

microRNAs (87):
mmu-miR-761 mmu-miR-324-3p mmu-miR-29a-3p mmu-miR-5119 mmu-miR-743a-3p mmu-miR-1195 mmu-miR-24-3p mmu-miR-298-5p mmu-miR-340-5p mmu-miR-466d-3p mmu-miR-3086-3p mmu-miR-222-3p mmu-miR-223-3p mmu-miR-709 mmu-miR-466e-3p mmu-miR-3089-5p mmu-miR-1970 mmu-miR-3473c mmu-let-7b-5p mmu-miR-329-3p mmu-miR-143-5p mmu-miR-128-3p mmu-miR-875-5p mmu-miR-343 mmu-miR-466n-3p
mmu-miR-30e-5p mmu-miR-466a-3p mmu-miR-181a-5p mmu-miR-302a-3p mmu-miR-190a-5p mmu-miR-669f-3p mmu-miR-7b-5p mmu-miR-466k mmu-miR-3082-3p mmu-miR-541-5p mmu-miR-19a-3p mmu-miR-599 mmu-miR-15a-5p mmu-miR-206-3p mmu-miR-29c-3p mmu-miR-698-3p mmu-miR-758-3p mmu-miR-466m-3p mmu-miR-203-3p mmu-miR-103-3p mmu-miR-23a-3p mmu-miR-17-5p mmu-miR-34b-5p mmu-miR-1188-5p mmu-miR-122-5p
mmu-miR-146a-5p mmu-miR-1247-5p mmu-let-7e-5p mmu-miR-669m-3p mmu-miR-9-5p mmu-miR-881-3p mmu-miR-466i-5p mmu-miR-1a-3p mmu-miR-425-5p mmu-miR-296-3p mmu-miR-324-5p mmu-miR-466o-3p mmu-miR-466d-5p mmu-miR-1903 mmu-miR-5113 mmu-miR-5101 mmu-miR-19b-3p mmu-miR-29b-3p mmu-miR-351-5p mmu-miR-467g mmu-miR-1952 mmu-miR-297a-5p mmu-miR-301b-3p mmu-miR-125a-5p mmu-miR-466i-3p
mmu-miR-743b-3p mmu-miR-362-3p mmu-miR-26a-5p mmu-miR-214-3p mmu-miR-466l-5p mmu-miR-297b-3p mmu-miR-137-3p mmu-miR-3102-3p mmu-miR-140-5p mmu-miR-149-5p mmu-miR-335-3p mmu-miR-125b-5p
